microRNA set: GAGGGAC
Species: Homo sapiens
Database: miEAA, miRBase Seed family mature

microRNAs (2):
hsa-miR-3126-5p, hsa-miR-6875-5p
